GO term: detection of oxygen
Species: Mus musculus
Database: Gene Ontology annotations
Description: The series of events in which an oxygen stimulus is received by a cell and converted into a molecular signal.
Identifier: GO:0003032
Parent terms: is a detection of chemical stimulus; is a response to oxygen levels
Child terms with annotated genes: detection of hypoxia (2)
Aspect: biological process
Evidence codes: IMP mutant phenotype

Genes annotated directly (1):
- Sod2 (superoxide dismutase 2, mitochondrial): acts upstream of or within, IMP PMID:11156968

Further genes annotated to more specific terms (2):
Eng, Tgfb3
